Organism: Arabidopsis thaliana
Source: AGRIS AtRegNet (part 3 of 5)

DAP-seq targets, PMID 27203113, continued:
AT2G13830, CYP708A2, CRF11, AT4G17540, KCS21, CML43, AT3G16180, EMB3108, AT4G00225, AT2G28710, AT2G16592, AT1G20310, AT1G72590, AT5G37478, WRKY10, AT3G47875, AT5G26740, AT2G07600, AT1G78995, AT3G12880, AT4G33730, AT3G11530, AT1G68620, AT1G56470, ALAAT2,
AT5G42310, TOC1, AT1G69050, PRHA, AT5G27510, AT1G04430, AT3G16175, AT2G37800, AT2G44198, AT4G11790, AT5G14610, LGT8, CYP705A5, AT5G27238, AT3G49440, LINC2, AT3G11490, BAM6, AT5G67040, ET2, AT3G03610, AT5G22270, AT5G37351, AT4G36268, NAC076,
AT1G54955, AT4G19360, AT3G58975, TIP2, LACS1, FH8, AT1G02020, TTL3, AT1G61480, CNBT1, RIP2, AT3G58960, AT4G23610, UBC5, AT1G32190, WOX5, AT1G33870, AT2G36560, AT5G09345, FLP1, KNAT1, AT3G57580, WRKY71, RECQSIM, AT4G02950,
LPLAT2, AT2G30600, ROXY2, AT3G08505, ARC5, MIR157a, ARF8, AT1G67270, AT4G33130, MIR160a, AT5G56350, GCH, AT5G02680, JAR1, EXPA23, AT2G12640, NUDT22, AT4G14145, AT2G33780, AR781, TRFL1, AT5G22430, AT1G70420, ATRBP45C, AT2G13630,
ATSPS4F, AT3G02700, AT2G37290, PROPEP2, AT2G16660, AT5G58340, AT1G27930, CEJ1, AT5G01570, STK, AT1G49360, NdhT, AT4G03827, AT5G62750, AT2G46420, AT2G36854, AT1G63490, AT5G31804, AT1G72600, SIG2, SCP2, AT4G24780, AT3G06437, AT1G14340, EMB3120,
UGT84B1, NTMC2T4, NAPRT2, AT1G22910, AT5G66650, CENP-C, AT1G55040, AT3G45443, AT3G46690, AT1G15610, AT3G30859, AT5G24390, AT4G09120, RBL7, LINC1, AT4G11550, AT5G67510, MEO, AT5G64850, ATR2, CRK41, AT5G56544, AT5G59490, AT5G60250, AGL12,
AT2G13125, PANK1, ASL1, AT1G62301, UMAMIT39-psi, AT5G61865, AT1G37012, MUG1, ERH3, AT1G35300, AT4G36700, PUM8, AT1G50410, AT3G57020, AT2G34380, AT1G80510, AT1G55830, MIR390a, AT4G32765, BBD1, TPR2, AT3G59310, AT2G42460, PP2-A8, AT3G09490,
AT1G12670, AT3G33215, AT5G67050, AT3G22700, AT3G07260, RLP20, AT1G63205, AT5G38700, AT2G43120, AT1G21528, AT4G07820, RK2, ABCB29, AT1G31983, AT5G27930, AT1G59960, AT4G17590, AT1G80060, AT4G00890, AT1G02460, AT5G19440, PBP1, AT2G15240, AT1G06090, APK2B,
WVD2, AT1G09510, AT4G33830, AT4G35540, AT5G60730, AT5G04170, FRS9, AT2G46662, AT3G09510, AT1G64405, AT3G54130, U2.5, AT5G66080, NSH5, UMAMIT10, SUVH3, AT3G56080, AT4G33620, AT5G15120, PSKR1, AT5G11290, UBC32, AT2G23870, AT1G10000, UBP7,
AT2G09992, AT4G16745, WRKY17, AT5G64690, NUFIP, AT3G54440, AT4G02870, AT5G40460, AT3G02790, SHB1, ABCF3, AT2G32520, AT4G03480, RHA1A, AT2G42900, AT4G23120, AT5G25451, CDS4, AT3G14880, AT5G07315, SRF5, AT1G31090, AT1G48740, AT1G35545, CYP78A9,
AT5G41750, AT3G62499, PHO2, AT5G64500, AT1G10400, AT5G53010, INT2, SAG21, AT2G17930, AT1G11930, WIN1, NAC025, AT1G03820, BIG, MDA1, AT5G40981, AT5G65575, SHOT1, AT4G02650, UMAMIT2, AT5G58210, TDR1, AT1G19210, AT5G26830, AT2G18690,
AMT1;3, AT3G54366, AT3G12915, AT5G09940, AT5G05450, SDG16, AT3G32050, AT5G61330, AT2G04750, AK3, ERG28, ASG7, AT5G06270, AT2G30940, AT1G10900, AT1G19170, AT5G45410, AT3G54530, AT2G06040, WOX2, PLR1, AT5G61950, AT1G70200, AT5G51470, AT2G32905,
AT2G42080, AT1G71520, CEN2, AT1G77290, AT1G68490, ROPGEF1, ZFHD1, LOX1, AT5G06570, AT3G07870, AT5G31821, DML2, TOZ, AZG1, FLA2, GA3OX3, AT3G04010, AT1G29140, AT5G21005, AT5G27980, GOX3, AT1G65500, WRKY49, AT3G42830, AT5G37450,
AT4G27340, AT3G59320, AT5G10130, AT3G25290, AT4G00160, RKD3, AT5G20610, CHL-CPN10, KCR2, AT3G30740, AT5G55970, PUB43, AT1G15200, MYB102, MYB121, AT1G04790, EYE, AT1G77190, AT3G17340, CAT3, AT1G73600, SEF, AT1G80530, AT1G75460, AT3G44840,
AT4G34810, TIL1, APS4, CRK10, HSFB4, OFP16, SYP122, ROPGAP3, AT5G10150, UCP5, CRF10, AT3G60200, AT1G73970, AT3G50940, AT5G58740, AT1G67340, XIA, HMGB3, TUB2, PSAK, AT4G31310, AT2G30820, CCT1, MIR156e, AT3G56230,
AT4G09130, RHS14, GLIP3, AT3G56890, PEPKR2, AT3G05810, HOL2, ENO1, ATBCAT-5, AT3G28710, AT5G52280, GAMMA CAL1, AT1G21070, BI1, AT3G30110, AT3G56060, AT2G40995, AT1G06930, TEL2, CLE45, AT1G28640, AT4G28160, AT5G25530, AT1G02575, AT2G40980,
AT3G23620, AT5G47980, AT4G15660, SCI1, cycp3;1, AT5G40520, AT2G13705, AT2G31860, AT2G38550, AT2G14060, KEU, BIR1, AT5G17460, AT5G22840, AT3G47050, SAMC1, AT3G07750, AT3G30390, AT2G29520, AT5G66455, AT3G25950, AT1G08005, ty2, PBD1, APR1,
PP2A, NF-YA10, AT3G20640, AT1G66910, AT2G36040, AT2G05020, AT1G63750, AT3G59880, THI2.1, AT1G24068, MIR860, AT3G47150, AT3G42150, BHLH92, APRL6, CSLG1, AT5G45640, TI2, AT3G51670, AT1G70100, BZIP60, AT5G03795, AT2G35250, GA20OX3, AT5G60520,
YUC3, PPa6, AT2G32030, VPS25, UMAMIT19, KUP9, ATARD2, AT4G18650, AT5G59410, AT5G18940, CYP710A4, RLP35, AT4G23580, AT2G40130, ATM2, MIR399a, GRX4, AT1G74780, MEE44, AT1G35170, AT4G25510, AT3G62850, NET4A, AT2G35859, GIK,
AT1G78940, ABCI12, AT5G24170, AT1G26380, AT3G22180, AT1G72090, MGH3, AT5G19120, AT1G55360, AT5G62260, ULP1A, AT1G03260, TUB9, AT4G33870, TOPP5, AT5G50230, AT1G09195, AT1G20490, STP11, OBF5, ATG18G, LIG1, AT2G44735, STP2, AT3G50350,
SADHU10-1, AT5G67460, AT3G21100, GSL1, RKL1, AT1G48610, AT4G18180, TIP3;1, ZFP8, MYB55, SD1-29, NIP4;2, AT1G53660, AT2G24550, AT5G10504, AT1G09220, AT3G09110, AT3G27095, KT1, CIPK23, ERDL6, AT2G05715, AT1G56190, TPL, RAV2,
MS2, AT2G03470, AT5G27290, AT5G46230, AT1G03720, FBW2, AT2G31420, RHM3, AT4G03490, AT4G10880, AT1G56710, AT1G31840, AT5G38440, AT3G13880, HK2, AT4G04790, RABA1f, OFP18, AT5G53135, MYB17, SUS5, AT5G36920, RHL2, AT4G01780, AT1G47970,
AT2G41780, AT1G75160, ICK6, AT2G02960, HDA9, AT4G15755, AT1G31319, AT5G35608, PHB4, LCR38, AT1G55750, AT4G14980, AT5G06755, AT2G44330, AT5G45170, AT1G31370, ELF4-L4, AGL23, FAB1D, AT5G41280, AT2G20100, AT5G41680, AT1G33440, AT4G00090, ARL2,
SEP1, ATR, AT4G09432, AT3G63320, RAE1, ASG2, AtRZ-1b, AT2G41178, AT1G12250, JAZ6, XBAT32, OASA2, AT2G42770, AT5G64250, AT2G30780, AT2G47890, AT2G24240, CPK27, AT3G10116, AT5G11710, PUR ALPHA-1, PnsB3, AT1G73660, POLA2, PAB8,
AT3G07510, AT1G17910, BPC3, AT5G54710, AT3G30685, AT3G62988, AT1G80400, AT4G25020, AT2G09800, PK1B, AT5G44020, AT1G48100, TPR1, AT3G18940, AT5G59480, SAUL1, AT3G26430, AT1G77500, PHL1, MEF29, IDH2, AT1G76360, AT1G06260, AT2G43720, AT1G16800,
PIN6, AT3G19790, AT2G24860, AT5G19700, HB4, AT1G58230, AT3G10750, AT4G17430, NVL, AT3G61790, AT2G17150, AT5G20820, AT3G02280, AT4G04940, EIF2 ALPHA, TRX z, AT3G27110, AT4G36500, UMAMIT20, AOX1A, AT3G03826, SHM7, AT1G50820, NHL8, AT3G04250,
ABCB6, NDT2, AT5G17070, AT5G38250, AT3G12370, AT5G37880, RBE, AT5G22890, DiT2.2, AT2G19790, CDC27a, XF1, OFP14, AT2G40004, AT1G61500, PHB, AT5G60530, AT2G15020, CYP706A1, AT3G47400, EMB2804, AT1G43810, AT5G09780, AT1G49060, AT5G51580,
AT5G23160, AT1G11925, AT1G22120, AT2G18560, AT2G26750, AT5G22560, BIM1, AT4G07475, AT4G07470, SPX4, AT5G61495, AT1G51860, AT5G16700, AT5G66240, AT5G65920, AT3G30220, AT1G16700, AT4G19902, MYB69, MYB120, AT5G35353, AT1G19240, AT4G36750, AT5G15740, AT4G04750,
AT1G31760, PBS2, AT5G43140, AT2G01560, CYP705A22, ELF5A-3, GAMMA-ADAPTIN 1, AT2G33509, AT4G22305, AT5G08110, TAG1, AT1G73655, AT4G26020, AT5G41765, CARA, EMB3142, AT3G15930, AT1G10300, CYP704A1, AT3G63233, AT5G59500, UGT72E3, AT5G53020, AT1G17147, AT1G74440,
AT3G45900, KIN1, AT2G16595, AT1G76510, AAPT2, RPS1, SYN1, AT2G34230, AT2G02870, AT2G28060, SRPK4, AT2G36630, AT3G04750, ABIL1, CP1, FZR2, AT1G65720, GRIK1, GSTU9, AT4G07521, ABCG40, AT1G24110, MOT2, AT5G46930, AT1G04684,
AT5G13100, AT1G24240, NOXY38, SKS6, AT4G33420, LCR16, AT4G10050, AT5G46890, AT4G21250, AT1G74510, AT3G02840, GSTZ1, FRS1, AT1G45688, AT1G20970, AT2G16940, AT1G59740, AT5G37220, AT1G06590, AT2G23900, AT3G43825, AT5G10410, PAP19, AT5G64120, AT3G49220,
AT2G43770, AT1G66530, AT2G39210, AT2G25790, AtNug2, AT2G34210, AT3G17520, AT1G71350, AT1G16860, AT5G62240, AT3G32023, AT5G48655, AT1G03370, AT5G62580, OXS2, AT5G19750, AT1G46840, MYB41, AT5G36080, NADP-ME2, AT2G25370, ELC-Like, AT3G30250, GNL1, LSM6B,
AT5G11660, AT5G25930, AT3G46700, MENG, TAF15b, ZIP3, ATP-PRT1, AT2G30220, AT1G48280, AT1G78310, AT1G58090, NDL1, AT2G05812, CAM1, AT3G13525, AT1G77655, AT1G55440, AT1G63835, RLP5, AT5G44690, ABCC12, AT1G76660, FLA15, ABCF4, STN8,
AT2G34000, AT4G32120, AT1G73400, AT2G45910, AT4G16380, AT3G24070, AT5G02940, AT4G28180, AT1G64385, AT1G61160, GGH2, AT1G12870, AT2G36330, AT2G42360, SBT3.5, AT5G35960, AT1G14820, TGH, AT4G08351, AT1G19415, AT5G61120, NDP1, PUM19, AT1G28900, AT2G21220,
AT1G80120, SCPL27, RBOHA, ABCI19, AT1G10390, AT3G48820, XTH15, AT5G11350, DEG7, SOS2, AT2G23960, HA6, AT4G09490, AT1G30600, AT5G45440, LCR43, IQD31, CP12-3, FUT6, DOT3, AT1G14390, AT4G15775, AT4G17660, GXMT1, AT4G12050,
GH9B6, CYP82C4, CSLA03, AT2G21550, LBD20, AT1G05575, AT3G12977, AT2G40630, AT1G35780, AT1G14570, AT5G64380, AT5G10400, AT2G11950, AT5G45210, AT3G54980, AT5G28635, WRI4, IAMT1, ABA4, RBL1, AT1G18850, CYP96A15, U2.2, NPR1, AT4G32380,
AT3G45095, AT5G44418, AT3G23160, AT1G04360, AT3G55470, ACA1, CHR5, AT4G03695, AT1G63530, PRA1.B5, NPC3, AT5G60010, AT1G75620, AT2G20280, ROPGEF14, AT1G04680, AT4G27400, AT2G34350, AT1G05020, RLP9, UBP22, PGLCT, SAE2, AT4G23950, HOS3-1,
AT5G06560, AT1G66345, AT1G04540, AT1G65850, PUM20, AT1G68110, AT3G53380, AT2G42780, AT2G16385, PFS2, MPK17, AT1G64583, PMAT1, AT2G21090, AT2G21850, AT3G10845, NF-YA5, LSU1, AT1G54440, UBP11, AT5G66815, AT4G06644, AT5G04310, AT2G09860, TIM23-2,
AT3G48235, AT3G59330, BBX32, MYB114, AT5G06110, AT4G22610, AT5G37210, E1 ALPHA, DEK1, CSLG3, AT4G39280, GAMT1, AT1G71730, AT5G45670, AT1G19810, AT2G28370, AT4G15545, TT4, AT2G07180, AT5G47950, EICBP.B, AT1G56300, AT5G41685, ROPGEF4, AT1G34392,
AT1G74088, AT3G49950, AT5G50030, RBL10, RH36, AT1G51160, AT4G15120, AT3G18860, AT3G18250, ZFP7, CAT6, TWN2, AT1G52530, AT4G01735, SWEET2, AUL1, AT1G28400, AT3G26550, AT5G65600, pde194, AT4G04495, AT3G18050, AT5G39430, AT2G42110, AT2G06760,
TPPB, AT2G19440, CYP71, AT5G48140, BEE3, AT2G26240, AT3G21050, KNAT3, ALG10, AT2G35170, AT2G15327, AT1G79870, AT2G30710, APR3, THH1, EMB3137, AT2G46890, MIR399d, AtMYB103, CYP704A2, AT1G29600, PLC8, AT1G63720, AT2G27936, AT5G26130,
AT4G11680, AT5G27925, PFK7, AT2G29000, AT5G03030, AT5G45000, AAE14, AT1G21651, FDM3, AT2G33950, AT1G69460, AT2G32340, AT1G01800, PS2, AT5G51970, AT5G62550, AT3G53560, RHM1, AT5G64090, FTSH8, AT1G49030, AT3G13965, AT4G27850, GT72B1, AT3G13760,
SBH1, AT4G21903, PROPEP6, AT2G43590, AT5G42895, AT5G50860, PR-1-LIKE, SDG29, HB-2, AT4G03923, SPPL5, AT3G42476, AT3G11395, AT4G05260, AT5G44330, AT5G13440, IQD29, AGL26, AT2G30150, AT2G32840, AT3G32975, AT1G30473, emb1579, AT1G27580, KAN,
AT2G38255, AT4G06490, CDT1A, AT5G56452, AT4G16630, AT1G50730, AT3G51150, AT4G01700, TBL37, AT3G52250, AT3G10790, IMPA-5, CRK19, PP2C5, CYP81D3, SHW1, AT3G20730, AT2G23834, AT3G27330, AT2G44290, EARLI1, AT3G53220, UBP20, HGL1, AT2G44580,
AT3G43590, AT2G44510, AT3G47230, AT1G62110, AT1G33811, AT1G68930, ZIP9, CYP86A4, AT2G24360, AT5G20030, AT2G26970, AT2G28660, AT3G13500, DCAF1, AT5G04920, AT3G28510, PFK1, CALS5, SVL2, AT1G22810, EXT4, AT5G53905, AT5G40690, AT2G48030, RS3,
TET7, AT3G45390, AT5G19100, TRM14, AT1G01260, AT4G19160, GDPD6, AT5G18650, MAPKKK13, AT3G48440, AT2G42690, AT5G46900, emb1703, AT3G27880, AT3G06070, AT1G19070, AT2G23200, AT2G29810, AT2G30850, ALMT1, AT1G69160, AT1G01570, AT1G49840, PC-MYB1, VIK,
AT1G26470, AT3G20510, AT1G03620, RLP37, AT1G56050, AT1G18120, AT5G13030, FMN/FHY, AT3G45750, AT5G56975, AT1G21060, AT2G28507, AT4G10360, AT5G43520, AT1G55880, AT3G48020, AT1G57720, MET18, SWEET11, AT1G74140, LOX6, DRIP1, CCP3, PAP3, AT1G60075,
HAOX2, AT5G60170, AT5G47380, AT1G74060, AT5G64685, BCDH BETA1, AT5G46130, CESA10, AT3G61870, NEK6, AT2G01260, AT5G19240, AT3G07760, MORF6, AT5G48650, PCS2, GC2, AT2G45020, UGT85A3, AT2G05530, AT5G12880, AT5G05090, AT3G13677, EMF2, AT1G66920,
NAC067, AT5G16070, CKX1, HINT 2, AT2G04220, ADT4, ABCA10, AT2G32315, AT1G12030, AT2G02515, AT1G75290, AT3G44326, PI-4KBETA2, MIR169a, FT, AT3G14025, AT5G27495, eIFiso4G2, AT1G04830, RPM1, AT1G30590, AT2G07521, DHDPS2, AT2G23520, SHR,
AT1G28080, AT3G30213, ABCG28, AT3G30841, AT5G22440, AT5G47225, PRK, PEP7, ILL6, mtHsc70-1, AT5G61990, ZIF1, AT2G24160, FUS6, MYB9, SCL28, AT3G14710, AT4G13990, GER2, AT5G40910, AT4G08860, AT1G05700, ORP1C, AT3G45030, AT5G25320,
AT4G34065, AT3G04600, AT4G11405, AT5G61350, AT4G16840, AT2G33690, AT5G35580, UGD2, AT1G05710, AT1G09600, AT3G43850, AT3G27510, GLTP2, DRT102, AT1G19060, AT4G35380, OSB3, AT2G17070, AT1G50190, AT5G42860, RID2, AT5G23380, AT5G11880, DWF5, AT5G62060,
PAB1, WAG1, AT2G28270, AT2G38630, UNE1, AT2G37890, AT2G28130, AT5G07610, AT2G20724, ACS3, GPRI1, AT3G57958, Y14, EMB975, AT2G31810, AGP10, HIPL2, AT2G30460, MSR2, AT4G06648, AT5G36240, AT5G02021, AT4G26390, CASP2, GTF2H2,
WRKY45, AT1G03520, HSFA7A, DCL4, AT4G14165, AT3G63070, AT1G33070, AT5G34868, BT5, ABCA12, AT2G17590, CYP705A19, AT2G24250, AT3G01870, TT5, AT5G55430, TBL7, PME61, ATL6, AT4G10170, AT1G70780, AT2G47370, TPS13, AGD2, AT3G14120,
AT3G08750, AT5G26717, RbcX1, AT3G50010, GR-RBP6, AT1G51620, AT5G17760, HCF107, RR12, PnsL1, AT1G26850, AT1G58037, AT3G50180, AT1G08350, AGL104, NF-YB1, AT1G67480, IQD23, AT1G78070, AT3G52170, CYP706A7, AT5G48310, AT1G70990, IPT1, AT1G29740,
XTH3, BG3, PGIP1, AT1G30730, PROPEP3, AT2G31390, MYB67, SAUR21, AT2G03580, AT1G24657, ATMAP65-6, AT2G28460, AUR2, AT3G19430, BAK1, AT1G22651, BIN2, ATS1, AT5G20970, AT1G05660, AT1G27100, GAUT14, AT5G51590, ABCG30, AT2G24600,
HIT1, AT5G28630, PHE1, AT5G06700, AT2G36280, AT4G30900, AT3G46186, AT2G27590, PUM21, AT1G09060, AT2G30530, AT5G45630, AT3G08930, AT5G61835, AT2G34740, AT1G27520, QKY, XDH1, AT1G30060, AT2G38840, AT4G27745, AT3G30150, AT1G26690, AT4G14460, AT5G59170,
AT4G28360, PAO5, AT1G47940, AAE13, EFR, GSTU18, AT5G25415, AT2G40070, AT2G17050, AT5G65550, HIPP22, AT2G38390, LEW1, AT1G13990, AT5G54910, BGLU12, CLE43, CIB5, ATGLR1.2, PERK3, MYB83, AT1G29670, AT5G53030, AT3G44516, AT5G20860,
PYD1, AT2G48060, AT3G13950, SUC1, AT5G11080, MYB70, AT1G44740, GSTT1, AT1G70160, AT2G01372, UGT78D2, ICR1, CNGC8, CER3, AT1G53815, GLU2, FRO1, BAS, bZIP, EXL6, IDL2, IGPD, AT4G13540, AT5G41300, AT1G77750,
AT4G02317, AT5G41835, AT5G62560, AT3G61763, FLA7, PIP1;4, MOS11, CLE5, ESP4, SLK1, AAP6, AT3G55252, RFR1, AT2G28390, AT2G35470, AT1G78830, YLMG1-1, AT4G28350, AT5G51340, AT1G28880, GUT2, GSTT2, AT2G24693, AT4G16530, AT1G67000,
CTC1, EMB2753, AT5G01670, AT5G57970, GLP5, EIP9, AT1G35745, CBL7, AT5G01950, AT3G50764, EPF2, TZP, TH9, NF-YA3, AFP3, AT1G76970, 4CL8, AT5G60160, AT3G46850, AT2G24700, AT3G11720, AT1G68935, AT4G24480, CST, AT4G38480,
AT3G26860, AT3G50376, AT1G60995, AT1G72120, AT2G27389, AT4G34170, AT4G33565, AT2G01400, AT4G32375, LON3, AT3G50020, AT1G02410, AT3G47000, AT4G24090, RR2, AT5G51930, PSS1, AT5G52940, iqd2, AT3G01513, PTAC13, AT5G48860, LUT2, AT1G14960, YLS5,
AT5G01750, AT2G32000, AT4G34960, AT2G24530, AT5G18037, ALP, MYB47, PLDALPHA2, AT4G23740, AT3G53040, AT1G50970, AT4G06474, AT1G50770, AT5G60150, AT4G36660, CBL9, DHAR3, AT3G43710, OFP15, MEB2, AT1G21380, AT2G46060, AT1G58050, AT2G19460, AT4G40065,
4CL5, AT3G17740, TOPP3, AT1G32930, WNK2, AT4G14780, YAB5, SAM-2, TRM5, AT3G48570, AT4G30010, AT5G01881, AT3G01980, B73, UPS3, AT4G32460, AT2G20050, VAT1, AT5G33370, TBL2, AT3G14360, AT1G36441, G6PD5, AT3G15534, AT1G19020,
AT4G29905, CXE12, AT3G07210, AT5G52930, AT1G63640, JAZ12, AT3G23633, ABCE1, EMB3126, AT5G07571, AT2G29600, AT5G13210, AT3G16680, CAT2, AT5G65180, AT1G27921, AT1G25260, SNL4, RGF2, PAP14, bHLH39, AT3G01800, PHT1;5, AT5G12420, AT3G22040,
WRKY6, AT5G15550, AT2G19630, AT5G38900, AT2G42270, AT3G43450, AT1G59550, AT1G01150, AT5G55830, AT1G26540, AT1G32530, BZIP27, AT4G26470, EXPB1, PBL1, LCR83, MIR780, AT1G64380, HDG1, NADK1, AT2G31410, AT1G76290, AT1G43895, FRS3, AT3G55860,
AT1G48400, AT5G24740, AT1G80290, ACOS5, AT3G45242, scpl46, AT5G39850, GLR2.5, PFI, AT1G35900, AT5G60750, AT1G68470, AT5G40600, AT4G30040, LOH1, AT1G07710, AT1G11220, AT5G46560, AT3G11960, AT2G36690, AT4G11655, AT4G34950, BGLU46, AT5G41290, FLA20,
AT2G33255, AT2G11220, AT1G03890, CLE1, ECH2, AT3G21030, AT2G19260, ADC2, SBH2, SK32, AT1G06650, AT2G15555, PLDGAMMA2, AT5G04750, MIR839, AT5G35380, CSLA11, AT4G21902, HMT-1, FBH2, AT5G18920, AT1G21920, DAYSLEEPER, ERF15, STY17,
AT2G47250, AT5G21280, CYP91A2, TRZ4, AT5G11910, AT2G07190, AT3G33555, AT1G51540, AT4G14240, MYB107, AT3G47110, ASY3, AT4G37690, SRP2, AT5G63040, AT5G52840, AT5G11140, WRKY13, ACR7, ASP1, IAA20, AT2G04210, AT1G31920, AT5G40060, AT1G16510,
AT1G34570, AT2G07716, AT2G05803, ATG3, AT1G74360, EMB2799, MAPKKK18, NEET, AT4G00420, ZW9, AT1G69520, nPAP, AT1G34360, AT1G24062, NAC048, GDPD3, AT5G23760, AT3G28880, AT3G28610, LYK5, AT2G33630, AT5G53070, AT5G65925, CYP94B1, AT1G72390,
AT5G15510, AT5G59270, AT2G32220, p24delta5, ATRX, AT2G20650, AT1G34046, AT3G26115, AT4G36032, AT1G31690, AT5G36293, AT3G36659, AT3G47490, AT5G64790, TBL11, TPS10, AT5G01070, POLD3, AT4G10060, AT5G49110, AT5G43755, AT5G54780, AT2G24890, WRKY54, AT4G20430,
AT5G27770, FAMT, SEC8, AT1G13609, GEA6, AT5G41310, bZIP19, AT1G62770, AT1G55410, AT2G45630, AT1G19000, AT1G45229, GLY3, FEI1, MLH3, AT2G03250, DRIP2, AT4G18660, TIP4;1, CPL2, AT4G06619, AT1G06030, AT4G36120, AT1G11340, MCA1,
SYTB, AT3G28580, AT3G13040, AT3G43550, AT5G66860, ZML1, AT4G26810, AT3G60540, GH9B1, AT1G61440, AT1G50930, NET4B, DL1D, AT1G54240, AT4G14819, SK15, AT5G54370, LCR82, AT1G43897, AT4G38030, AT3G20980, HCC2, AT3G26360, AT2G42320, CRK,
IDL1, AT3G24610, HDR, AT3G16565, AT1G47900, AT1G24600, RUXF, AT3G44325, IAGLU, GPP1, PUB17, AT5G60680, AT5G40800, LCR5, RIP4, ABCG42, GLX2-5, ABCG16, AT5G08230, FUT4, HAP8, TMAC2, AT3G12900, AT5G46325, AT4G02850,
ABCC7, emb2170, RAP2.7, MAPKKK16, AT1G31490, AT2G25410, AGD4, P4H13, AT5G49710, AT2G04925, BSK5, 5PTase14, AT1G26510, AT3G21338, AT3G26340, AT5G45590, AT3G56830, MYB4R1, AT1G15670, AT1G14518, AT2G38240, AK-HSDH I, AT2G31110, AT3G02670, alpha-ADR,
AT2G47560, AT3G28550, AT3G56610, AT4G04440, AT1G02740, P4H2, AT1G72740, AT1G74610, LBD15, AT2G04046, AT1G30190, AT3G26590, AT3G54930, AT5G22870, LCR76, AT1G24405, AT2G03940, ESP3, AT4G10510, AT1G43940, AT1G57650, EME1A, AT3G48770, D-CDES, AT2G40008,
AT3G25600, AT4G26960, AT5G09460, VDAC1, AT3G20590, AT2G41640, AT1G34750, SUVH6, AT4G13840, RLP13, TPC1, AT4G27250, RGXT3, AT1G50659, AT1G70050, AT3G11680, DD46, AT2G36895, FRS7, BGLU28, MSL4, DIN2, LBD21, SNAP33, AT1G12460,
NCED5, AT3G24780, AT1G18335, AT1G36150, emb1441, WRKY27, AT2G37700, AT1G16600, MYB2, AT4G14250, AT3G05165, HB17, AT4G31650, AT3G03670, CPK17, AT2G11640, CYP71B8, ABC1, AT1G69526, IRT3, AT1G49900, MPK2, NUDX25, ZIP8, mtACP2,
MOM, AT4G36791, TMN6, GOX1, AT4G35110, AT5G66310, AT3G66654, AT4G23820, GPAT2, AGD1, ftsh3, AT2G11651, EMB2271, AT3G07700, OTP80, ASG1, AT3G05193, AT1G75590, AT4G08570, AT1G80200, OFP8, URED, AT3G26930, AT3G05460, AT3G45670,
AT4G22320, GRP2, HSP101, AT1G15290, AT1G78170, CBSX6, RKF1, AT1G78280, AT5G55900, AT5G27760, AT4G21870, AT5G14460, SUT2, AT3G02750, AT4G38900, AT3G03773, AAT, AT1G24148, LOX4, TRM23, RPL18, TAS2, AT1G75163, AT2G24370, AT2G05760,
AT1G05150, MEE11, AT5G24940, YAB3, BIGYIN, GIS, AT1G66190, GRF5, ABCG25, GH9B8, AT3G01160, AT4G26830, AT1G77480, AT5G65500, AT1G31540, AT2G27630, AT3G50695, AT1G35333, AT2G04260, AT3G19940, AT2G20720, AT4G34140, VSR6, AT5G26731, AT1G25460,
AT3G55720, MAA3, AT5G35910, AT1G35220, AT4G02410, CYP705A3, AT1G56090, AT2G15500, RLP32, AT3G60410, PLP5, AT5G28260, TRX2, AT4G04320, AT1G48960, AT5G52750, LSH1, AT5G54145, AT1G18390, AT3G57370, OCT2, ALDH10A9, AT1G23350, AT3G06995, PUM6,
AT1G68400, AT5G24180, AT4G34103, AT1G10440, AT2G28960, AT4G11940, SBT1.3, AT1G14650, AT2G21905, UP6, AT3G11860, PLC9, LSM3B, AT3G57960, UPS5, ATHAL3B, AT5G17910, OBE2, HR3, FLS4, AT5G03380, TT10, AT3G25640, AT3G61840, NDA2,
AT2G27770, NAS1, TI1, AT4G24025, AT2G01020, VTC5, HB30, MYB58, ARSK1, MC2, SCPL11, AT4G16830, KRP6, CCoAOMT1, AT5G65380, ACLB-2, VPS35B, AT5G02550, AT1G28815, ROC2, AT1G22660, CYP71B26, AT1G76405, AT4G14290, MEE20,
AGL48, AT3G62890, AT14A, MEE39, AT1G17640, AT2G36680, scpl1, AT4G25620, NRPB5, AT3G49330, AT5G29613, AT5G25422, AT1G23340, AT4G38520, AT1G01540, AT1G02490, AT3G48070, AT5G08240, AT5G27690, AT4G00356, AT3G17410, AT1G08050, AT1G79150, GLP10, D27,
AT2G25730, AT1G74750, AT1G20132, BBM, AT1G66990, CRT3, AT1G72530, AT1G01440, Phox1, AT4G25320, WRKY2, NIP7;1, VAMP723, AT3G28350, AT1G63730, AT1G21770, AT5G39785, ATE2, DAR7, XPO1A, EMB2785, RLP53, AT3G17580, AT2G39130, AT1G78410,
CKL6, AT3G42970, AT5G06480, AT3G24530, MYB12, AT2G01250, AT1G61890, ARI13, AT1G23620, AT2G06180, GATL5, AT3G10915, MES13, AT1G05085, AT5G10745, AT1G24530, LBD38, AT3G53820, AT4G00390, AT5G19473, AT4G35785, AT1G14205, AT4G16330, AT3G24750, AT5G53720,
RSH4, AT4G20880, AT4G18340, TLP10, AT3G58060, SOFL2, AT5G23520, AT1G70970, bZIP58, PLP1, AT2G22650, AT4G29090, AT3G12850, KCS7, AT3G20557, AT5G63930, FRK1, AT1G23074, AT1G28695, CPC, PAPS2, GATL2, LQY1, AT3G48115, AT3G51290,
HAL3A, AT3G29075, AT1G38065, COX10, AT4G28380, RAP, AT3G43522, STOP1, AT3G25870, AT4G34550, CINV2, RLP15, AT3G58300, AT5G23405, AT1G73020, emb2731, AT5G28880, AT3G14830, WRKY25, NIMIN-2, AT2G21520, AT5G56400, AT3G18280, AT3G29830, AT2G40200,
AT3G22183, NAC105, NOP56, AT2G48160, AT1G15620, HLECRK, PKS2, AT5G49525, CAB1, AT4G08691, GBF4, AT4G39780, LBD18, BZO2H3, AT4G03130, AT1G05370, P5CS2, ABCG22, GH9B16, AT1G14020, ZFN2, AT3G01472, GCP4, AT5G20090, AT1G28090,
SCA3, AT5G47920, AT2G39490, GGT1, AT3G27570, AT5G36903, TPR16, AT4G40045, PIP5K3, AT5G13917, BGLU22, AT2G33900, MLO10, CES, AT5G28890, CXE20, AT1G45236, ARR6, PCN, WIH3, AT5G08520, WAKL3, UGT76E1, AT5G13250, AT2G19740,
ORG1, AT2G32140, AT3G09580, AT2G17490, AGO4, AT5G53110, GCD1, AT5G66390, SHS1, AT5G59830, TAFII59, AT1G50800, AT1G60630, AT1G77650, AT3G10330, ROPGEF3, AT3G60450, AT5G52970, AT1G76220, NRPA2, AT5G07740, A/N-InvB, AT1G50180, NRPB8A, CLPC1,
CYP71A12, AT5G04860, ORP3B, AT5G60700, AT2G31902, AT3G59350, AT4G30020, ML2, MBD9, AT3G57110, AT3G11590, MYB53, AT2G01023, SLY2, AT5G44050, ATG13, GTE2, AT3G48600, KEA1, PPX2, PRORP3, GLN1;5, APG9, PDIL1-2, AT1G62920,
AT2G02550, AT3G61820, MYB57, AT5G29024, AT5G23610, AT1G56700, PP2-B15, AT1G70740, AT5G46080, LARP1a, ALDH3F1, AT1G06730, AT3G13000, AT2G41810, AT2G30766, CRK36, AT5G19350, AT5G10010, AT4G03620, AT1G09290, AT5G05820, VDAC3, AT1G36970, AT2G37435, AT5G63200,
AT1G30160, RHD1, AT4G29050, AT2G26100, AT3G30230, AT1G66710, ATL1F, CYP705A13, AT5G03600, AT3G49810, OCT6, AT1G03830, AT5G06660, AP1, AT4G22660, PRE5, CB5-E, AT1G48510, ZW18, AT1G80440, AT4G19510, AT1G57700, AT1G25370, LECRKA4.2, AT1G06000,
AT2G46910, AT5G48370, AT2G29780, RGLG2, AT3G03828, AT4G36850, AT2G33440, PGSIP7, AT3G10815, AT4G23370, AT1G77280, FH19, FOLT1, AT5G01440, AT4G03298, AT3G21300, EXLA3, Prx37, EXO70B2, FC1, WNK3, AT2G15650, RBP47C, AT3G55780, MEMB11,
AT4G08160, TTG2, NF-YA8, LOL1, AT1G23640, ATS2, ACD1-LIKE, AIR3, AT5G22600, WRKY23, SAC8, SWN, AT3G07090, AT1G17830, AT1G07580, MET1, AT5G24100, AAO2, AT1G27670, AT1G13540, CYP705A2, AT5G10040, AT3G08610, AT1G56140, AT5G25420,
AT2G07530, AT5G38310, AT3G27990, NUDT4, AT5G54050, AT3G07570, SCL1, NIP1;2, AT3G17490, AT3G03590, AT2G10931, ALB3, ACD2, AT1G19650, AT2G21990, AGP4, AT1G10652, AT5G35932, TPR8, AT5G47030, AT3G49930, AT2G41650, bZIP3, AT5G07820, AT5G21222,
AT5G40490, AT3G42900, AT5G28570, ASB1, AT3G21680, AT1G68905, AT1G04150, AT2G42750, TWD1, AT5G20550, AT3G43670, AT4G23970, AT1G75580, AT2G36255, AT2G28220, AT5G28295, AT5G59740, AT3G25210, MIR168b, PRXCA, CYP721A1, AT5G51130, AT3G61028, AT1G63830, AT1G18060,
AKR4C11, AT1G29060, AT2G21840, AT3G13020, VAD1, AT5G22040, PRXIIF, IAA9, CIPK1, AT2G37810, COL9, AT2G45920, AT5G42840, AT3G24093, AT3G52960, AT2G05030, AT4G33160, AT4G26130, SBT5.4, ATM, XYL1, ATG18H, AT4G22620, AT1G76800, IGMT2,
AT3G28157, AT1G23910, AT5G17720, AT1G12630, AT4G22960, AT1G69900, PR5, PHO1, AT5G66790, AT3G59070, AT3G20360, UNE2, GA3OX2, AT5G49430, BRG3, FRS2, sks8, RLP44, AT2G20550, AT2G12646, GATA14, AT1G52780, AT3G53590, Cpn60beta3, ABCG35,
AT1G75166, AT3G21360, AT2G16750, ROPGEF12, AT3G12955, AT4G35370, AT4G39020, AT1G51530, MYB78, AT5G18230, VAMP727, AT1G77550, AT4G05497, AT4G23440, AT5G19290, PP2-A15, SDG25, AT3G51340, AT3G60170, CTEXP, FMO GS-OX3, ATL2, AT4G32060, UVI4-LIKE, AT3G44935,
NAC099, AT1G07560, RHS16, AT1G28950, ESC, AT1G10020, AT5G23400, AT4G01210, tny, AGL38, MTHFR2, AT5G55980, EMB3119, DEL3, AT5G55530, AT1G70820, TOPP2, AT2G13970, AT4G07700, ABS2, AT3G62650, DAR4, AT4G25400, WIH2, AT4G27620,
TIP1, SDR2, AT2G44140, AGL66, AT3G27321, AT5G67640, AT5G16660, AT4G28940, AT2G23830, AT5G43410, AT5G50801, AT4G10220, VPS35C, CDC6, AT4G04480, AT2G13280, TOM3, ARAC5, AT4G24840, PRX52, AT4G12360, ACO3, RAN4, ERF-1, AT3G52240,
AT5G65560, AT4G32290, AT3G23550, SLD1, AT3G15940, AT5G21090, MSL5, AT2G15345, AT2G35380, AT1G49032, AT3G22060, AT5G06940, AT3G26480, TGA3, PDE331, AT1G21323, AT3G30590, AT2G28620, AT2G11210, AT5G66930, AMT1;1, AT5G47635, AT5G37790, CMT1, MSRB7,
LTP2, AT1G55450, ERO2, THX, AT5G19590, NSI, MTR4, HHP2, AT2G13350, AT5G63820, AT5G59930, VPS41, MAP18, AT5G28495, AT3G11230, AT1G71290, AT5G55150, AT1G20640, IQD27, FaTA, AT3G16070, AT4G19590, ABO3, AT5G20500, RAC6,
AT1G78180, LINC4, AT1G20480, AT3G28400, AT3G27420, AT2G22220, AT4G14610, AT1G50950, AT1G32460, AT5G19172, FUT5, AT5G44572, AT3G33055, AT2G02795, AT3G18460, AT1G01350, AT5G40140, OPT8, CRK40, AT4G02250, AT2G38646, AT5G38690, AT4G34035, AT3G50900, AT2G05160

Transcription factor: WRKY75 (AT5G13080)
